Organism: Homo sapiens
Source: Harmonizome dataset GeneRIF Biological Term Annotations
Set type: biological term
Association: gene-biological term associations from literature-supported statements describing functions of genes
Measurement: association by literature curation

Genes (7):
BRD4, MYBL2, RRP1B, SIPA1, SUN2, SYNE1, SYNE2

Set: linc
